# neural crest cell development

Organism: Homo sapiens
Source: Harmonizome dataset GO Biological Process Annotations 2015
Set type: biological process

The process aimed at the progression of a neural crest cell over time, from initial commitment of the cell to its specific fate, to the fully functional differentiated cell. (Gene Ontology, GO_0014032)

Genes (18):
ALDH1A2, BMPR1A, CYP26A1, CYP26C1, DICER1, EDN1, EDNRA, FOXC1, FOXC2, HAND2, HES1, JAG1, NRG1, RDH10, SNAI2, SOX11, SOX9, TFAP2A

Link: http://amigo.geneontology.org/amigo/term/GO:0014032
